Organism: Homo sapiens
Source: miEAA, GO Annotations indirect mature

microRNAs (188):
hsa-let-7f-5p, hsa-miR-106a-5p, hsa-miR-106b-3p, hsa-miR-10a-5p, hsa-miR-10b-3p, hsa-miR-1202, hsa-miR-122-5p, hsa-miR-1227-3p, hsa-miR-1231, hsa-miR-1270, hsa-miR-1271-3p, hsa-miR-129-5p, hsa-miR-132-3p, hsa-miR-1343-3p, hsa-miR-1343-5p, hsa-miR-141-5p, hsa-miR-145-5p, hsa-miR-149-3p, hsa-miR-149-5p, hsa-miR-155-5p, hsa-miR-16-2-3p, hsa-miR-1827, hsa-miR-1910-3p, hsa-miR-193b-3p, hsa-miR-195-3p,
hsa-miR-19b-3p, hsa-miR-200b-3p, hsa-miR-200c-3p, hsa-miR-2115-5p, hsa-miR-214-5p, hsa-miR-219b-3p, hsa-miR-24-3p, hsa-miR-2467-3p, hsa-miR-25-3p, hsa-miR-26b-5p, hsa-miR-27b-3p, hsa-miR-296-3p, hsa-miR-29a-3p, hsa-miR-302a-5p, hsa-miR-302f, hsa-miR-3120-5p, hsa-miR-3127-3p, hsa-miR-3145-5p, hsa-miR-3150a-3p, hsa-miR-3157-3p, hsa-miR-3161, hsa-miR-3175, hsa-miR-3180-5p, hsa-miR-3190-5p, hsa-miR-3191-5p,
hsa-miR-32-5p, hsa-miR-323b-3p, hsa-miR-324-5p, hsa-miR-335-5p, hsa-miR-3612, hsa-miR-363-3p, hsa-miR-3664-5p, hsa-miR-367-3p, hsa-miR-3672, hsa-miR-3679-3p, hsa-miR-3689d, hsa-miR-3690, hsa-miR-374c-5p, hsa-miR-377-5p, hsa-miR-378a-3p, hsa-miR-3912-5p, hsa-miR-3926, hsa-miR-3972, hsa-miR-422a, hsa-miR-4254, hsa-miR-4267, hsa-miR-4288, hsa-miR-429, hsa-miR-4294, hsa-miR-4325,
hsa-miR-4421, hsa-miR-4438, hsa-miR-4453, hsa-miR-4468, hsa-miR-452-5p, hsa-miR-4537, hsa-miR-4538, hsa-miR-455-3p, hsa-miR-4649-3p, hsa-miR-4667-5p, hsa-miR-4676-3p, hsa-miR-4677-3p, hsa-miR-4679, hsa-miR-4680-5p, hsa-miR-4683, hsa-miR-4695-5p, hsa-miR-4700-5p, hsa-miR-4713-5p, hsa-miR-4720-3p, hsa-miR-4722-5p, hsa-miR-4728-5p, hsa-miR-4755-3p, hsa-miR-4756-3p, hsa-miR-4768-3p, hsa-miR-4768-5p,
hsa-miR-4804-3p, hsa-miR-483-5p, hsa-miR-488-3p, hsa-miR-488-5p, hsa-miR-492, hsa-miR-5006-5p, hsa-miR-504-3p, hsa-miR-508-5p, hsa-miR-5093, hsa-miR-515-5p, hsa-miR-516a-3p, hsa-miR-516b-3p, hsa-miR-5186, hsa-miR-5195-3p, hsa-miR-548s, hsa-miR-550a-3-5p, hsa-miR-550a-5p, hsa-miR-550b-2-5p, hsa-miR-5699-3p, hsa-miR-580-5p, hsa-miR-599, hsa-miR-6086, hsa-miR-6134, hsa-miR-615-3p, hsa-miR-620,
hsa-miR-629-3p, hsa-miR-632, hsa-miR-6499-3p, hsa-miR-650, hsa-miR-6511a-5p, hsa-miR-6512-3p, hsa-miR-6514-3p, hsa-miR-6516-5p, hsa-miR-652-3p, hsa-miR-655-3p, hsa-miR-665, hsa-miR-6720-5p, hsa-miR-6728-3p, hsa-miR-6732-3p, hsa-miR-6736-3p, hsa-miR-6742-3p, hsa-miR-6756-3p, hsa-miR-6763-5p, hsa-miR-6771-3p, hsa-miR-6780b-3p, hsa-miR-6783-3p, hsa-miR-6783-5p, hsa-miR-6785-5p, hsa-miR-6808-5p, hsa-miR-6809-3p,
hsa-miR-6811-3p, hsa-miR-6825-5p, hsa-miR-6832-3p, hsa-miR-6833-3p, hsa-miR-6840-3p, hsa-miR-6849-3p, hsa-miR-6851-5p, hsa-miR-6852-5p, hsa-miR-6864-3p, hsa-miR-6867-3p, hsa-miR-6880-5p, hsa-miR-6883-5p, hsa-miR-6886-3p, hsa-miR-6888-3p, hsa-miR-6893-5p, hsa-miR-7-5p, hsa-miR-7106-5p, hsa-miR-7162-5p, hsa-miR-765, hsa-miR-766-3p, hsa-miR-766-5p, hsa-miR-767-5p, hsa-miR-7703, hsa-miR-7847-3p, hsa-miR-7854-3p,
hsa-miR-7977, hsa-miR-8055, hsa-miR-8084, hsa-miR-8089, hsa-miR-874-3p, hsa-miR-892c-3p, hsa-miR-92a-3p, hsa-miR-92b-3p, hsa-miR-938, hsa-miR-939-3p, hsa-miR-939-5p, hsa-miR-940, hsa-miR-98-5p

microRNA set: oxygen binding (GO:0019825)
